# spliceosomal tri-snRNP complex

Organism: Homo sapiens
Source: Harmonizome dataset GO Cellular Component Annotations 2023
Set type: cellular component
Association: gene-cellular component associations from curated gene annotations
Measurement: association by literature curation

A spliceosomal snRNP complex containing U4 and U6 (or U4atac and U6atac) snRNAs and U5 snRNAs and associated proteins. (Gene Ontology, GO_0097526)

Genes (37):
- LSM2 (LSM2 homolog, U6 small nuclear RNA and mRNA degradation associated)
- SNRNP200 (small nuclear ribonucleoprotein U5 subunit 200)
- PRPF31 (pre-mRNA processing factor 31)
- SNU13 (small nuclear ribonucleoprotein 13)
- SNRNP40 (small nuclear ribonucleoprotein U5 subunit 40)
- LSM7 (LSM7 homolog, U6 small nuclear RNA and mRNA degradation associated)
- LSM8 (LSM8 homolog, U6 small nuclear RNA associated)
- PPIH (peptidylprolyl isomerase H)
- USP39 (ubiquitin specific peptidase 39)
- DDX23 (DEAD-box helicase 23)
- SNRPB (small nuclear ribonucleoprotein polypeptides B and B1)
- PRPF4 (pre-mRNA splicing tri-snRNP complex factor PRPF4)
- LSM4 (LSM4 homolog, U6 small nuclear RNA and mRNA degradation associated)
- SNRPD1 (small nuclear ribonucleoprotein D1 polypeptide)
- SNRPA (small nuclear ribonucleoprotein polypeptide A)
- PRPF8 (pre-mRNA processing factor 8)
- SNRPD3 (small nuclear ribonucleoprotein D3 polypeptide)
- SNRPF (small nuclear ribonucleoprotein polypeptide F)
- PRPF3 (pre-mRNA processing factor 3)
- LSM6 (LSM6 homolog, U6 small nuclear RNA and mRNA degradation associated)
- EFTUD2 (elongation factor Tu GTP binding domain containing 2)
- SNRPD2 (small nuclear ribonucleoprotein D2 polypeptide)
- TXNL4B (thioredoxin like 4B)
- SNRPE (small nuclear ribonucleoprotein polypeptide E)
- SART1 (spliceosome associated factor 1, recruiter of U4/U6.U5 tri-snRNP)
- SNRPGP15 (small nuclear ribonucleoprotein polypeptide G pseudogene 15)
- ZMAT2 (zinc finger matrin-type 2)
- SNRNP27 (small nuclear ribonucleoprotein U4/U6.U5 subunit 27)
- SNRPN (small nuclear ribonucleoprotein polypeptide N)
- PRPF18 (pre-mRNA processing factor 18)
- TXNL4A (thioredoxin like 4A)
- LSM3 (LSM3 homolog, U6 small nuclear RNA and mRNA degradation associated)
- LSM5 (LSM5 homolog, U6 small nuclear RNA and mRNA degradation associated)
- SNRPG (small nuclear ribonucleoprotein polypeptide G)
- PRPF6 (pre-mRNA processing factor 6)
- CD2BP2 (CD2 cytoplasmic tail binding protein 2)
- RBM42 (RNA binding motif protein 42)

Link: http://amigo.geneontology.org/amigo/term/GO:0097526
